Hereditary hyperekplexia
Homo sapiens, Enrichr library Rare Diseases AutoRIF ARCHS4 Predictions

Set type: genes associated with a disease
Resource: https://amp.pharm.mssm.edu/geneshot/

Genes (200):
ABCA2, ABR, ADAM11, AGAP2, AIFM3, AK5, ARAP1, ARHGEF10L, ARHGEF11, ARL8A, ASPNAT, ATP1A3, ATP2B2, ATP6V0A1, ATP6V0C, ATP6V1B2, ATXN7L3, BCL2L2, BRSK1, BSN, C1QC, CABP1, CADM3, CALM1, CALM3,
CAMK2A, CAMKK2, CAMTA2, CBX7, CD14, CEND1, CHMP4B, CHN1, CHRM1, CLSTN3, CPLX1, CPLX2, DAGLA, DGKZ, DIRAS2, DLG4, DLGAP1, DMTN, DNAJB2, DNAJC5, DNAJC6, DNM1, EFHD2, EPB41L3, FAIM2,
FAM163B, FBXL16, FCGRT, FOXO4, GABARAPL1, GABBR1, GABRD, GAK, GAS7, GDI1, GNAO1, GPRC5B, GRIN1, GRINA, HAPLN4, HCK, HCN2, HPCAL4, IDS, IGSF8, IQSEC1, ITM2B, ITPK1, KCNA2, KCNAB2,
KCNC1, KCNC3, KCNH3, KCNJ9, KCNQ1, KCNS1, KCNT1, KIAA0513, KIF1A, KIF5A, LGI3, LMTK1, LMTK3, LYNX1, MADD, MAP1A, MAP3K10, MAPK8IP1, MAPK8IP2, MAPK8IP3, MAPRE3, MBP, MGAT1, MGRN1, MINK1,
MTURN, NAPA, NAPB, NCDN, NCS1, NDRG2, NDRG4, NGEF, NPTXR, NRGN, NRXN2, NUCB1, OGFR, PACSIN1, PDZD4, PHYHIP, PI4KA, PIP5K1C, PLEKHB1, PLEKHM2, PNMA8B, PPP1R9B, PPP2R2C, PPP2R5B, PPP3R1,
PRKACA, PRKAR1B, PRKCD, PSAP, PSD, PTK2B, RAB11FIP4, RAB3A, RAB5B, RAB6B, RALGDS, RAP1GAP, RASGRF1, RIMS3, RP5-1187M17.10, RPH3A, RUNDC3A, RXRA, SBF1, SCAMP5, SCN1B, SEPTIN4, SEPTIN5, SIRPA, SLC12A5,
SLC15A3, SLC17A7, SLC1A2, SLC22A17, SLC25A23, SLC43A2, SLC6A1, SLC6A17, SLC6A7, SLC8A2, SLCO2B1, SNAP25, SNAP91, SNCB, SNPH, SPI1, SPRYD3, SPTAN1, SPTBN4, STX1B, STXBP1, SV2B, SYN1, SYN2, SYNGR1,
SYP, SYT7, TEF, THRA, TLE5, TMEM127, TMEM151B, TMEM59L, TNK2, TOLLIP, TOM1, TOM1L2, TP53INP2, TPCN1, TPPP, TUBB4A, UNC13A, USF2, VAMP2, VSNL1, WBP2, WDTC1, YPEL3, YWHAH, ZER1
